Disease: hemoglobin H disease
Species: Drosophila melanogaster
Database: Alliance of Genome Resources disease annotations
Description: An alpha thalassemia that has material basis in contiguous gene deletion of the hemoglobin alpha-1 (HBA1) and alpha-2 (HBA2) genes on one chromosome 16, and a defect, deletional or nondeletional, in either HBA1 or HBA2 on the other.
Identifier: DOID:0110031
Synonyms: alpha thalassemia, haemoglobin H type; alpha thalassemia, hemoglobin H type; alpha-thalassemia intermedia; haemoglobin H disease; haemoglobin H disease, deletional; HBH
Parent terms: is a alpha thalassemia
Evidence codes: IEA electronic annotation

Associated genes (1):
- glob1 (globin 1): implicated via orthology, IEA based on HBA1 (Hsa), HBA2 (Hsa)
